Organism: Homo sapiens
Source: Harmonizome dataset DisGeNET Gene-Disease Associations
Set type: disease
Association: gene-disease associations curated from genetic association studies
Measurement: genetic association by data aggregation from genome-wide association and other genetic association studies

Genes (18):
INSL3, CYP2B6, PPARA, CD44, EGFR, DDX4, CYP19A1, SMUG1, SCARB1, NR5A1, GPER1, LHCGR, PMPCA, AR, DST, IGF1, TP53, INHA

Gene set: Leydig Cell Tumor, Benign
Link: https://www.disgenet.org/browser/0/1/0/C0334409
